procentriole replication complex
Rattus norvegicus, Gene Ontology annotations

A protein complex that acts as a chaperone or scaffold for centriolar proteins during the maturation of the procentriole. Some of its members may become integrated into the growing centriole. Examples are the CPAP(CENPJ)-STIL complex, CEP192-PLK4 complex or CEP152-PLK4 complex in vertebrates.

Identifier: GO:0120099
Parent terms: is a protein-containing complex; part of cytoplasm
Aspect: cellular component
Evidence codes: IEA electronic annotation; ISO sequence orthology

Genes annotated directly (5):
- Stil (STIL, centriolar assembly protein): part of, IEA; ISO
- Sass6 (SAS-6 centriolar assembly protein): part of, ISO
- Cep192 (centrosomal protein 192): part of, IEA; ISO
- Plk4 (polo-like kinase 4): part of, ISO
- Cpap (centrosome assembly and centriole elongation protein): part of, ISO
